Relations of Homo sapiens CD3D in curated interaction databases, through Pathway Commons

CD3D interacts with ABCB6 (BioGRID) [PMID 33961781]; ACAD10 (BioGRID) [PMID 33961781]; ADCK2 (BioGRID) [PMID 33961781]; ADGRG6 (BioGRID) [PMID 33961781]; ALG11 (BioGRID) [PMID 33961781]; AMFR (IntAct/DIP/BioGRID) [PMID 16407162, 17872946]; ATP12A (BioGRID) [PMID 33961781]; ATP7A (BioGRID) [PMID 33961781]; ATP8B2 (BioGRID) [PMID 33961781]; B3GALNT2 (BioGRID) [PMID 33961781]; BCKDHB (BioGRID) [PMID 33961781]; CANX (IntAct/BioGRID/HPRD) [PMID 8621641, 25241761, 33961781]; CD3E (BIND/IntAct) [PMID 2138083, 15534202, 20890284]; CD8A (BioGRID) [PMID 12215456]; CD8B (HPRD) [PMID 12215456]; CLGN (BioGRID) [PMID 33961781]; CNNM1 (BioGRID) [PMID 33961781]; DERL1 (BioGRID) [PMID 17872946]; DIPK1A (BioGRID) [PMID 33961781]; DSTYK (BioGRID) [PMID 33961781]; EDEM1 (BioGRID) [PMID 33961781]; EPHX4 (BioGRID) [PMID 33961781]; ERLIN2 (BioGRID) [PMID 17502376]; FAM210B (BioGRID) [PMID 33961781]; FAR2 (BioGRID) [PMID 33961781].
CD3D interacts with FYN (BioGRID) [PMID 8647168]; GALNT11 (BioGRID) [PMID 33961781]; GJC1 (BioGRID) [PMID 33961781]; GLRB (BioGRID) [PMID 33961781]; GRB2 (BioGRID) [PMID 8647168]; HEATR6 (BioGRID) [PMID 33961781]; HERPUD1 (HPRD) [PMID 18307982]; HLA-C (BioGRID) [PMID 33961781]; INTS5 (BioGRID) [PMID 33961781]; INTS7 (BioGRID) [PMID 33961781]; KCNA3 (BioGRID) [PMID 12604782]; KCNJ8 (BioGRID) [PMID 33961781]; LMBR1 (BioGRID) [PMID 33961781]; LMF1 (BioGRID) [PMID 33961781]; LPCAT4 (BioGRID) [PMID 33961781]; NLRX1 (BioGRID) [PMID 33961781]; NR2F2 (BioGRID) [PMID 33961781]; NR3C1 (IntAct) [PMID 16888650]; NSUN3 (BioGRID) [PMID 33961781]; OSGEPL1 (BioGRID) [PMID 33961781]; PDIA2 (BioGRID) [PMID 19942855]; PIGM (BioGRID) [PMID 33961781]; PIK3R1 (BioGRID) [PMID 8647168]; POMK (BioGRID) [PMID 33961781]; PRKN (BioGRID) [PMID 35256949].
CD3D interacts with RHOBTB3 (BioGRID) [PMID 33961781]; RPS27A (DIP) [PMID 16407162]; SGTB (IntAct/BioGRID) [PMID 32296183]; SHC1 (BioGRID) [PMID 8647168]; SLC1A1 (BioGRID) [PMID 33961781]; SLC25A14 (BioGRID) [PMID 33961781]; SLC25A15 (BioGRID) [PMID 33961781]; SLC25A20 (BioGRID) [PMID 33961781]; SLC25A30 (BioGRID) [PMID 33961781]; SLC25A33 (BioGRID) [PMID 33961781]; SLC25A46 (BioGRID) [PMID 33961781]; SLC29A1 (BioGRID) [PMID 33961781]; SLC38A10 (BioGRID) [PMID 33961781]; SLC47A1 (BioGRID) [PMID 33961781]; SREBF2 (BioGRID) [PMID 33961781]; SYVN1 (BioGRID) [PMID 14593114, 33961781]; SZT2 (BioGRID) [PMID 33961781]; TAP2 (BioGRID) [PMID 33961781]; TMEM38B (BioGRID) [PMID 33961781]; TMEM62 (BioGRID) [PMID 33961781]; TMEM87B (BioGRID) [PMID 33961781]; TRPM7 (BioGRID) [PMID 33961781]; TTC28 (BioGRID) [PMID 33961781]; TUBA1C (BioGRID) [PMID 33961781]; TUBA4A (BioGRID) [PMID 33961781].
CD3D interacts with TUBB3 (BioGRID) [PMID 33961781]; TUBB8 (BioGRID) [PMID 33961781]; TYW1B (BioGRID) [PMID 33961781]; UBA52 (DIP) [PMID 16407162]; UBB (DIP) [PMID 16407162]; UBC (IntAct/DIP) [PMID 16407162]; UBQLN1 (BioGRID) [PMID 19822669]; VCP (BioGRID) [PMID 15331598, 17872946]; WDR20 (BioGRID) [PMID 29655804]; ZAP70 (BioGRID) [PMID 8647168, 30863395].
CD3D is in a complex with CD247 (IntAct) [PMID 14681455, 15343367, 29789755, 31461748]; CD3E (IntAct) [PMID 14681455, 15343367, 29789755, 31461748]; CD3G (IntAct) [PMID 14681455, 15343367, 29789755, 31461748]; TRAC (IntAct) [PMID 14681455, 15343367, 29789755, 31461748]; TRBC1 (IntAct) [PMID 14681455, 15343367, 29789755, 31461748]; TRBC2 (IntAct) [PMID 14681455, 29789755, 31461748].